peptide uptake by intestinal cell decreased WBPhenotype:0002082
Caenorhabditis elegans, WormEnrichr library RNAi Phenotypes WormBase 2018

Set type: genes associated with a phenotype

Genes (50):
- acdh-3 (Short/branched chain specific acyl-CoA dehydrogenase, mitochondrial)
- acdh-4 (Short/branched chain specific acyl-CoA dehydrogenase, mitochondrial)
- aip-1 (AN1-type domain-containing protein)
- apm-1 (MHD domain-containing protein)
- asp-3 (Aspartic protease 3)
- B0041.5 (Solute carrier family 35 member F5)
- B0041.8 (Plus3 domain-containing protein)
- cah-3 (Putative carbonic anhydrase 3)
- ceh-88 (Homeobox domain-containing protein)
- dif-1 (Protein dif-1)
- dsc-4 (Microsomal triglyceride transfer protein homolog)
- eak-7 (MTOR-associated protein MEAK7)
- elo-2 (Long chain fatty acid elongase 2)
- elt-2 (Transcription factor elt-2)
- F54C9.7 (uncharacterized protein)
- F56C9.3 (Cation efflux protein cytoplasmic domain-containing protein)
- hda-1 (Histone deacetylase 1)
- hil-3 (Histone H1.3)
- hsb-1 (Heat shock factor-binding protein 1)
- knl-2 (Kinetochore null protein 2)
- lipl-3 (Lipase lipl-3)
- lipl-5 (Lipase lipl-5)
- lmp-1 (LAMP family protein lmp-1)
- ltah-1.2 (Peptidase M1 leukotriene A4 hydrolase/aminopeptidase C-terminal domain-containing protein)
- lys-1 (Lysozyme-like protein 1)
- lys-2 (Lysozyme-like protein 2)
- lys-7 (Lysozyme-like protein 7)
- lys-8 (LYSozyme)
- mif-3 (MIF-like protein mif-3)
- mtl-2 (Metallothionein-2)
- nhx-2 (Na(+)/H(+) exchanger protein 2)
- nlp-3 (Neuropeptide-Like Protein)
- nspg-6 (DUF19 domain-containing protein)
- pabp-2 (RRM domain-containing protein)
- pck-1 (Phosphoenolpyruvate carboxykinase)
- pck-2 (Phosphoenolpyruvate carboxykinase)
- pept-1 (Peptide transporter family 1)
- pes-9 (Peptidase M20 dimerization domain-containing protein)
- rab-1 (RAB family)
- rict-1 (RICTOR_N domain-containing protein;Rapamycin-insensitive companion of mTOR domain-containing protein)
- rpl-9 (Large ribosomal subunit protein uL6)
- rps-14 (Small ribosomal subunit protein uS11)
- rps-17 (Small ribosomal subunit protein eS17)
- rps-23 (Small ribosomal subunit protein uS12)
- sft-4 (Surfeit locus protein 4 homolog)
- skr-3 (Skp1-related protein)
- spin-1 (Major facilitator superfamily (MFS) profile domain-containing protein)
- spl-1 (Sphingosine-1-phosphate lyase)
- T08G5.1 (Titin)
- ugt-61 (UDP-glucuronosyltransferase)
